Organism: Homo sapiens
Source: Enrichr library BioPlex 2017
Set type: proteins that physically interact with the named protein or belong to its complex
Resource: http://bioplex.hms.harvard.edu/

Genes (11):
CCNB2 COA7 EIF1AX IMPACT PHLDB3 PLS1 SQSTM1 TNIP1 TUBB1 UBR1 UBR2

Gene set: CRHBP
